# SLC1A3

Organism: Homo sapiens
Source: Harmonizome dataset Pathway Commons Protein-Protein Interactions
Set type: interacting protein
Association: protein-protein associations from low-throughput or high-throughput protein-protein interaction data
Measurement: association by data aggregation

solute carrier family 1 (glial high affinity glutamate transporter), member 3. This gene encodes a member of a member of a high affinity glutamate transporter family. This gene functions in the termination of excitatory neurotransmission in central nervous system. Mutations are associated with episodic ataxia, Type 6. Alternative splicing results in multiple transcript variants.[provided by RefSeq, Feb 2014] (NCBI Entrez Gene Database, 6507)

Genes (547):
SNRPD3, MRPS7, TRIM28, MPHOSPH10, SOX15, SRPRA, EIF4G1, NIPSNAP1, SF3B1, MRPL12, RPS8, GTF3C1, RPL8, GRWD1, MRPL18, RTCB, DHCR24, RBM3, DAZAP1, RPS27, DDX50, PRPF6, CCAR1, RPL21, ONECUT1,
EXOSC4, HSPA1B, HSPA8, BMS1, ZCCHC8, DDX27, BYSL, GRIN2D, EIF3M, POLR1A, MCM4, HADHA, HNRNPAB, HADHB, HNRNPDL, MRPS18C, CSTF1, RBMX, NOP9, SPATS2L, HNRNPL, RPL19, RPS4X, EIF4B, MRPS23,
SRSF1, DDX18, GRIN2C, MRPL9, NOC3L, EIF3I, SF3B2, SNU13, ATP5F1A, DDX3X, PTRH2, POLR3C, GTPBP10, PPIG, FAR1, NAT10, RPL35, LSG1, MRM1, HNRNPD, DDX17, CCDC86, PNO1, G3BP2, RPS28,
RPS2, TNFRSF1B, SNRPD2, CDC5L, H1-10, MRPS9, GRIN2A, TARS2, CCT4, EEF1B2, NCAPD3, SRPRB, RBM15, DNAJC9, RPL3, HNRNPA1, ZNF787, HNRNPH3, BCAS2, RBM14, NONO, SRSF7, SUB1, PRPF31, PARP1,
PLK1, RPLP2, SRP14, PRPF4, ZFP91, NOM1, AHNAK, ZFR, ME2, TRIM29, NUCLEOLIN, IQGAP1, BCLAF1, MTREX, HNRNPA2B1, RBM27, NSUN2, PNPLA6, TUFM, PUF60, HEXIM1, RPS3, SNRPB2, ZC3HAV1, MOGS,
GRIN2B, DBR1, RPL10, MAGT1, MRPS15, POLR2D, SRSF4, HNRNPU, DDX21, CRYBG1, RPS10, POLDIP3, COLGALT1, RARS1, DPY30, LSM2, NOP14, RPS26, HDLBP, CNP, SEPTIN7, SNRNP200, IFI16, SLC27A2, CAMK2B,
MED1, RPL7A, ZCCHC3, XRCC6, SNRPA1, PRMT1, KCTD12, DDX6, RPL27, RPS6, NEFL, ATP5F1C, AKAP9, CAMK2G, LRPPRC, RTCA, SF3B5, EPB41L1, ESF1, MICU2, NOC4L, HNRNPA0, GEMIN5, CSTF3, RPS17,
MRPS18B, TARDBP, RPL36A, EIF3E, G3BP1, H1-5, SNRPC, NELFB, EIF3B, LAD1, RPL27A, LARP4, PKP3, TMEM214, MAP4, FUBP3, MYBBP1A, EXOSC6, ZNF326, POLR2C, NOLC1, MATR3, RPL23, RPL24, ZC3H4,
RPL7, H4C6, NELFE, LIN7C, ELAVL1, ASPH, HNRNPF, SLC25A3, PES1, ILF2, GTF3C4, AIMP2, GTF3C5, PRPF3, IMP3, TIAL1, HNRNPC, TOX4, RFC4, HMGB2, MRPS34, CKAP4, SSR4, SREK1, MRPS28,
FASTKD2, TUBB, ATP5PO, NOP16, S100A10, KPNB1, IGF2BP2, POLR2E, RRS1, RPL38, MARS1, ACLY, MICU1, C19orf53, SDAD1, ESYT1, RPL18, TSLIG3B, ILF3, MRPS31, HNRNPA3, EFTUD2, EIF3F, EWSR1, LSM3,
MRPS17, TFAM, CAMK2A, CDC42, HARS2, TFB2M, RPL26L1, SRP9, NOP53, CAPRIN1, TECR, NARS1, RPS23, ATP5F1D, RPS7, DIS3, POLRMT, SFPQ, FBL, RPL32, PTBP1, DRG1, CCT5, UTP14A, CTNND1,
SYNCRIP, MRPL15, ATAD3A, HNRNPH1, SRSF2, H1-3, PLRG1, UBC, C1QBP, PABPN1, RPL6, DDRGK1, CCT6A, EEF1D, POLR1C, TCP1, SGK1, SSB, AKAP1, RTRAF, DHX15, PRPF8, IARS1, EIF3C, CHD3,
USP7, RBM42, GNL2, SERBP1, CELF1, PUM3, PHF5A, SGPL1, SLC3A2, TRMT6, NAP1L1, RBM26, POLR2I, CIRBP, RPS18, DHX9, PYCR3, KHSRP, TSR1, DHX16, RPN1, RBM17, CCT3, TRMT112, EHHADH,
CSDE1, CPSF6, RRP12, AGBL1, NOC2L, RPL26, NOP56, HNRNPM, AIFM1, GRIN1, MRPS35, PRPF19, RPS3A, DDX5, USP10, KHDRBS1, RECQL, POLR2A, TUBA4A, SEPTIN9, EIF2S2, EIF2S1, PLOD3, MARK2, NARS2,
RARS2, ZDHHC17, DDX28, CAVIN3, PCBP2, TOP1, RPL23A, RPS15, FUBP1, SNRNP70, SRSF5, ALYREF, SNRPE, ANXA2, HSPA9, MTDH, RPL31, U2AF2, TAF15, RPL4, HNRNPK, NPM1, SF3B4, PLEC, PLCD3,
RPS12, U2AF1, CPT1A, TRMT61A, RPS25, MRPL40, MARCKS, SNRPD1, SRSF6, SRSF11, UBA52, HNRNPR, IGF2BP3, CAMK2D, LRRC59, GNL3, RPS29, ZC3H15, DLG4, LYAR, FUS, EPRS1, EIF3H, PABPC1, PPP1CA,
ESYT2, RBM19, TJP1, SSBP1, PUS1, UTP3, ATP5PD, CKAP5, RPSA, QARS, LAMA5, SYNE1, FAM120A, GPATCH4, HNRNPUL2, PRKDC, EXOSC5, DKC1, ATP5PB, EIF2S3, SHMT2, POP1, RPS14, CCT8, EIF4H,
POLR2B, MCM5, U2SURP, CPSF2, MRPS2, RPS9, EEF1G, ZC3H11A, DDX47, FMR1, DDX54, USP39, GTF3C2, MCM3, MRPS12, NUDT21, FXR1, ACOT9, LSM6, EEF1E1, MRPS16, MPG, GTF2I, PTBP3, SLTM,
EIF3L, TMEM109, RPS15A, CPSF1, RPS11, UFL1, EIF3D, API5, SND1, POLR1G, SF3B3, TP53, RPS13, MRPL41, TDRD5, HP1BP3, THRAP3, RBBP4, DDX1, DARS1, RPS24, MRPS14, LSM7, MRPS26, FGFBP1,
H1-1, HPSE, EIF3A, CCT7, RPL15, KPNA2, PPP1R10, YBX3, CDK2AP1, SRSF3, FIP1L1, SLIRP, DAP3, XRN2, CPSF7, SMARCC1, H1-2, HSD17B4, DDX23, STRAP, PRRC2C, EIF3G, DNAJC13, EIF3K, DDX56,
COL17A1, RBM39, PCBP1, AUH, IMPDH2, CUL3, CAVIN1, KARS1, SART1, DDOST, NAA38, NOA1, MTFMT, UTP23, CHCHD1, CTCF, RPL36, CHLSN, PSPC1, RSL1D1, MRPL11, HACD3, NUSAP1, MRPL48, CHERP,
POLR2H, LARS1, YBX1, RPL5, RPLP1, CCT2, PTCD3, XRCC5, LIG3, RPL22, LARP1, THBS1, ACTN2, TMPO, CHTF18, MGME1, AKAP8, EMG1, MRPS27, AIMP1, RPL17, POLD1

Link: http://www.ncbi.nlm.nih.gov/gene/6507
